Neoplasm Metastasis (part 2 of 2)
Homo sapiens, Harmonizome dataset CTD Gene-Disease Associations

Link: http://ctdbase.org/detail.go?type=disease&acc=MESH:D009362
Set type: disease
Association: gene-disease associations by manual literature curation
Measurement: association by literature curation

Genes, continued:
ENO2, FABP3, HSPA4L, MYH6, RNASE2, UNC5A, PAMR1, TNFRSF10C, SGCE, SLC5A12, PUF60, IMMP1L, ZDHHC11, ZBTB14, DGUOK, MIOS, APH1A, CEL, CD8A, RHOC, SFTPC, CNN3, KMT2A, GLA, PTN,
ZBTB20, C1QB, YWHAZ, GSTM4, ADAM10, CPN1, PITPNC1, SCN1A, CTBP2, DACT2, NPL, VEGFB, CENPM, MYO1E, RASSF4, NDUFA3, PCLAF, CXXC5, ADAMTS9, NCALD, TUFM, ACOT4, TRIM63, AASS, PICALM,
LAMA4, TSPAN7, RAD18, SIDT2, CDH23, CD27, LSM6, CREB3L2, TMEFF1, GREM2, DCLRE1C, ABCA3, MED14, OSBPL8, CTHRC1, FIGN, PRRG4, PPM1K, GPR88, FKBP8, PDK2, NPC2, PSMD1, LOXL2, MED1,
IRF9, GOT2, FGG, DZIP1L, CCNA1, RND3, MGST3, IL6R, PLA2G5, LAMB2, KRT13, BTF3, PCP4L1, SERPINA1, PARD3, XPO1, TSHZ1, RPS15A, ZBTB10, BMI1, PEA15, MB, TMSB4X, SAA3P, ATP8B1,
OXTR, CROT, SSTR2, CSRP3, CAMK4, LAMA5, ZCCHC24, CDC42EP5, SPATA13, LIN7B, CEBPZ, DNA2, HDAC7, NANS, MYBPH, SAR1B, HOXB6, LHX6, PBX3, CAP1, LARP7, PAEP, SLCO4C1, SPRR1B, EBNA1BP2,
SPSB4, IMMT, AKT1S1, NRF1, LCAT, IL27RA, C2CD2, CABYR, SRGAP2, RBL2, SCN4B, NIN, TRNP1, HDDC2, VTI1A, SALL4, ANKRD13C-DT, FHL3, CAMKMT, GALNT4, CCDC136, PTK6, ERLIN1, EXOG, STRA13,
MYT1L, ZBTB18, AHCYL2, DYNLL1, H3-3B, NSDHL, NEFL, F12, POLD4, TRIM24, HMGN3, HMGN2, PLP1, INA, ANKRD10, GPLD1, PAX8, ATXN1, KRT23, LHFPL6, SERP1, GJA4, ATG7, KLF2, EHHADH,
AKR1C2, OGT, AK2, SLC7A2, ANKRD1, EFEMP1, PDE4DIP, RPS19, PA2G4, CFD, CHAT, DBI, HEXB, LTA, F5, GBP2, MT1M, HPCA, NDE1, DMRT1, DCPS, PLCL1, TMEM50B, RBCK1, CNKSR3,
HDAC9, TCEA2, ARIH2, HSF2, TRRAP, FUT4, GRM3, CDK13, AGFG1, NMNAT2, SAXO6, ANKRD17, NME6, PDZD2, TRIM13, CCDC88A, CDK5RAP2, KBTBD11, ABTB3, MBD3, POLR2F, DEPDC7, C1QTNF5, GNPDA1, HSBP1,
TSPAN2, MTF2, SP110, FGB, UGT1A10, VSNL1, SLC47A1, RABGGTB, COCH, PSMA7, SDHB, ASCL1, FNDC3B, UTRN, TAF1D, XAF1, PIGR, MYO6, GABARAPL1, NGEF, RPL10A, YWHAG, NFATC1, IDH3A, CXCL11,
CCR2, GPATCH2, VPS28, USP12, GARNL3, ENTPD3, CSNK1G2, DLG3, KCNH5, PRKAR1B, IGDCC3, RPE, ACRBP, RAI2, UPK3A, CDX4, CALCA, PCBP3, OSGEP, SMTNL2, NEFM, CALB2, SMAD6, REEP6, AGPAT3,
ARID5B, UBE2H, H1-10, ADAMTS5, MERTK, RNPEP, ZYX, HJURP, PHIP, PDXK, SLC16A6, AKR1D1, ACSL5, H1-3, RAB5B, ITM2C, ITM2A, PLXNC1, CDON, POLK, AMPD2, CD3E, EXOC6, SPR, SFXN3,
DAPP1, GLCE, NOD1, SOX13, RAB12, RCBTB2, BABAM2, ADAMTS2, NETO2, TANC1, SLC25A11, HCFC1, STRN3, GOLGA8B, VAT1L, KREMEN1, HOTAIR, POU2AF3, TNNT2, CDCA2, ST6GAL1, DCLK1, PRKAA2, ISG20, CPS1,
PYGB, GALE, DDX21, DUSP14, P4HA2, SON, SQOR, KCND2, SUCLG2, ART4, FKBP14, HMGB3, RFFL, AVIL, FBXL20, TCEAL9, NRIP3, SKI, HNRNPC, REST, CELSR1, PADI2, PGM2, ASCL2, TFCP2L1,
KISS1R, NDUFA1, SH3BGRL3, FNBP4, MBD4, FYB1, SEMA3A, POLD3, PHLDB2, LAP3, MSR1, ISG20L2, ST6GALNAC6, DPH2, COL9A1, STIM2, DSC3, TMEM62, SALL2, MAN1A2, TBC1D23, LRRFIP2, LPAR3, NUF2, FAM117A,
UGGT1, GOPC, DIO1, SHE, EHBP1L1, CC2D2A, AOPEP, FGD5, CSRP1, TMEM144, DOLK, LMF1, CNOT3, AMOT, JPT1, EEF1A2, CAVIN2, KRT15, NOP56, CLCA1, PTBP1, TNFSF4, RABGAP1L, RIDA, CLGN,
SACS, RPL17, L1CAM, GATA1, PPP2R2A, ETFDH, NUDT7, NGFR, PSMA2, PSMA4, DHRS4, PLAGL1, SLC6A9, MAL, ZNF516, HDIP1, MIR128-1, ZPLD1, RXRG, CYFIP2, TMEM37, RNASEH2A, TSKU, APRT, IL10RB,
SLC19A2, EI24, NDUFB6, PLP2, KLKB1, OXCT1, HEPH, RPS6KA2, BAAT, AZGP1, ARHGEF7, CDH5, PPP2R5A, RPS15, CD46, PPP1CB, BLNK, PNPLA3, HNF1B, SEPHS2, EFNB1, GCNT1, WNT10B, WDR12, PPA2,
GLTP, EPRS1, TMCC1, BCKDK, IPO5, APLP1, MPP7, NRXN3, KIF2A, WLS, PJA2, PRODH2, SEPTIN9, QPRT, SRSF6, ATP9A, TMEM98, TLE3, CRLF1, ARF3, OXR1, JADE1, PLEKHA2, C1S, ERGIC1,
LRRC20, WDR11, RMND1, AFF3, SCUBE2, ZNF148, THNSL1, LMOD1, TMEM134, COQ4, SNAPC3, UGT8, KLHL8, RAB40C, HGFAC, MYL12B, AP4E1, SCLT1, TCF15, EMC3, DHX33, CYBRD1, MFSD6, SLC39A3, MRPL57,
SEZ6, FGD6, PIGW, DNAJC6, SERGEF, AZI2, CNOT2, MMD2, ZBTB22, MRC2, GATA5, HS2ST1, SHPRH, BTBD3, SPRYD3, EXOSC10, LALBA, MNX1, AP4S1, MAPDA, RBMS2, KRT86, SLC7A14, SLC7A1, ALDH1B1,
ACADL, CD69, KNSTRN, SLC39A8, SLC5A6, NCAPD2, NSD2, FANCA, HNRNPA3, RGCC, SLC6A13, RPL3, ATP5IF1, MEOX2, TACSTD2, RPN2, HAMP, CYP8B1, SLC22A7, GSTM5, PDSS1, ANAPC5, TLE5, SOSTDC1, ADSS1,
SPATA7, BRWD1, ADNP, EPX, PPFIBP2, MUM1, SLC43A1, MFAP2, AFAP1, HYAL1, SEC23A, SEC23B, BTC, ZCCHC7, IL5, COPE, ABR, KAT6B, SPATA20, SCAMP5, RAD17, APH1B, CD2AP, SCD5, HSD17B7,
PAPSS2, NFIX, OXT, HSD3B1, LIN7A, ATAD2, CAVIN3, PAPPA, RIOK3, NDUFV2, TNS3, RPL27A, DDR1, CCPG1, CCS, MYO5A, IL33R, SYNCRIP, HIPK2, RND1, PTMA, CD47, ADIPOR1, CPA1, CAPZA1,
SERPINA5, ANP32B, LEPROT, DKK4, MANEA, ABHD6, IPO4, UAP1, PABPN1, RBM33, SYNGR3, RHPN2, B3GALNT2, DOCK4, HCCS, TNFSF14, LSM7, RFK, SEPTIN4, PCOLCE2, COL4A4, BOP1, EIF2AK4, PPP2R5C, PTPRS,
BBS4, TIFA, C1QTNF3, IDS, WIPF1, SOCS5, RCC1L, KCND3, RGMB, FMOD, STX1A, SUOX, VGLL4, NIT2, WWC2, MAGEE1, ARL2BP, HOXD3, DENND4A, SLF1, MYOZ2, MAST4, SAV1, OSBPL5, CCDC93,
LRRCC1, ABHD15, SEC61A1, SERPINB9, RIPK2, RASA1, GNE, BIN1, FUT8, NR2F6, ESRRG, POLA2, ST13, DNM1L, GLI2, BCL3, GRIA3, MXD1, NCAM1, BMP6, SERPINA7, SIGMAR1, ITGA3, HNRNPK, GNA13,
SLC7A7, FADS3, GPRC5A, NET1, MPG, ADH5, SLC46A1, PPP2CB, ECE1, ARRDC3, PAX6, SLPI, LTB, SCHIP1, PPAN, HOXA5, SALL1, QDPR, MEN1, SLC14A2, MR1, PALMD, MACROH2A1, RNF19B, PDCD2,
TRIM22, RHBDF2, PURA, PXDN, NFE2, GPRC5B, RPL37, INTS6, LGALS9, SGO2, WSB2, CRY2, NME3, ATP8A1, NECTIN2, SMOC1, FEZ1, SMARCA5, SH2B3, MSH3, MKLN1, FH, NDUFV1, NCOA2, PSMG4,
SFR1, KIF6, LAYN, NOP2, NRG3, SSH3, IL6ST, HECTD4, RSPO2, KREMEN2, PLPPR4, FOXK1, C9orf40, MGAT4A, FLAD1, CASQ2, SLC75A1, HELQ, HSD17B8, PTRH2, HOOK3, TLL1, MCTS1, SHOX2, APOF,
ZMYND11, SEC22B, FGF16, IGDCC4, GPR176, POGLUT2, XPO7, BLOC1S2, CHML, CTPS1, SBF2, CDK10, MTA3, TUB, PMF1, VAMP3, REPS1, FIP1L1, SPOCK2, ADCYAP1R1, DIPK1A, RBM34, RBBP5, PLCXD1, TNFRSF18,
PPP4C, CDK8, NDUFC1, HDGFL3, NLK, TOR1AIP2, UNC50, KLHL14, SYNGR2, CASD1, ISL1, TM2D1, CMTM8, SORD, RTN4, SOX8, ST8SIA3, SCP2, NSMCE4A, PRKAR2B, FCER1G, RIPK1, STK11, CH25H, CTF1,
ACADS, MAP3K7, CRIP2, TPM2, RBBP6, UQCRC1, CDK7, TBL1XR1, RPL23, NFIC, NOS1, MT-CO1, GJC1, TMEM163, TIAL1, EOMES, SRSF11, SEC14L1, DARS1, PTPRZ1, RPIA, PDGFRL, CSF3R, CREB5, TENM3,
MYO1D, TIMM8B, SLC44A1, RAB23, RPLP1, RNF43, PKP4, NEAT1, CD200, CCKAR, FOXD1, RPS11, CDK9, SSBP1, TOX3, PCCB, RIPK4, PHF20L1, PTGER3, IFI30, NPY1R, PFKM, SLC5A3, ELL2, CSNK2A2,
H2BC21, PSMC3, TM4SF1, CACNA1G, SLC25A1, IFNGR2, GM2A, DPP4, MAT1A, SLCO2B1, DGAT1, DBP, ARMH3, THSD7B, LPCAT2, WNT3, AKR7A2, NADK2, PPHLN1, RFLNB, URI1, ICAM3, GABPB2, CBFA2T3, TAF5L,
CCDC82, ERC1, TEC, PKP3, CDH4, PIGC, CDC16, MLLT6, TMEM41B, RASAL1, CASP14, TAF12, CLDN14, PDK3, ATP5F1C, RASA3, CHPF, PLCD1, JARID2, CHST15, MRPL15, SH3GLB1, YRDC, CCAR1, ZFPM1,
BCL6B, MRPS25, MAP4K2, OTX1, FILIP1, CORO2A, PIPOX, LIMD2, MICALL2, NCF4, MOCS2, CELF1, CDH6, TIMM23, MICAL1, FIG4, ZMYM6, ADRB2, SORBS1, ERO1A, SLC4A1, CXADR, DKC1, IL10RA, KIF22,
DLAT, ENPEP, SUCLG1, IL15, PYGL, IFIT3, RAB33A, HS6ST3, DCAF4, GCOM1, COL21A1, ZFPL1, NOL4L, PCED1B, MRPL48, TMEM243, DACH2, PIGZ, FLT3LG, SLC9D1, CARF, CIRBP, ACAT1, LAMB1, AZIN1,
YWHAQ, SLC13A3, FSTL1, PCDH7, KCNJ8, MDH2, MGLL, LPCAT3, SSX2IP, LHX2, PDP2, DOCK8, EPHA4, SRSF10, PKIA, RAB5A, POLR3K, ARHGAP26, REEP5, BPTF, KHK, TLN2, MYO10, ELK3, RNF13,
NDUFS5, HAT1, DDC, MUC5AC, DNAJC3, MPHOSPH9, B4GALNT1, PPP1R14C, WDR47, HSPA14, LAPTM4B, SOWAHC, CDC5L, NSUN2, SETMAR, TRIM26, IGSF11, XPR1, ALG13, MAP4K5, PRPF18, MAP3K2, SETD6, SECISBP2, PGGT1B,
MRPL24, DDX27, ADAT2, ENSA, TRAF3IP2, ABHD14A, OLIG2, RCHY1, DPAGT1, PRPF31, SCCPDH, ELF2, PLEKHG3, EIF2B1, ATP6AP1, KCNT1, THOC1, VCPIP1, TTC7B, TNFSF8, USP47, PHF19, HPS3, RGS3, PSMA5,
GRPEL1, PRODH, CHORDC1, METAP2, UGT2B7, CPM, CHRNB1, TUBB4B, IFI44L, RBM14, CD70, COL14A1, INPP1, PCM1, NPAS2, KLHL21, DCTPP1, FARSB, GPI, GFPT1, PTPRJ, ABHD14B, ACLY, UGT1A3, PSMD12,
DCXR, ISYNA1, LCP1, GNRHR, TES, VTN, RPL13, ACSL3, CAPN1, LINC00312, MIR143, TRIM9, CTSG, DROSHA, SLAIN2, SEBOX, TMEM267, HSD17B14, SPIRE2, TMEM150C, PCYT1B, KCTD6, TMEM80, HOXB3, SSPOP,
RCCD1, NEMP1, RNF150, GMEB2, ASPHD1, RC3H1, EIF4A3, L1TD1, WNT16, CEP89, SPRR2D, PLEKHA8, FAM149B1, CRYZL1, WDR19, IGSF8, FAHD1, RAB40B, FZD3, WDFY1, LPAR6, KIRREL1, KCTD5, HNRNPH2, GET1,
KLHL23, EYA3, MICA, UGGT2, CAB39L, MRPL20, RAB2A, MYEF2, NUDT9, INPPL1, FAM168A, NUBPL, HEMK1, PDE1B, DMXL2, ADAR, PRR13, TOM1, DNMBP, RBM47, FASTKD2, TSPAN3, IKBIP, MYH4, PI4KA,
PAQR9, TUBA1C, SLC31A2, EFHD2, PKIB, MAN2A1, CHN2, PUS1, PMS1, PLA2G1B, MPZ, TFR2, PARP14, GOSR2, CDC45, MATR3, DCBLD2, MAL2, IL12RB1, SLC9A3, RAB32, APOBEC3B, TAF9B, GPX7, CAVIN1,
PLS3, SPON2, IVL, PTGER1, LY6E, SPTBN1, GSTA5, CHRNA4, PSMB2, ACOX2, AS3MT, MYLIP, MAFK, VCP, SPRY2, SULT1B1, CLMN, CTSE, IP6K2, DLX5, EXT1, PREP, HDAC6, MAP3K12, ATIC,
STBD1, IL13RA2, KIF4A, PRRX1, TUFT1, DTNA, TJP3, TRA2A, SLBP, PPP1R1A, CNTNAP2, CPNE8, OSBPL1A, SRF, SNRK, CBFB, PCCA, USP1, SELENOM, ADORA2A, ACP5, SYT5, SKA3, PGPEP1, SPAST,
LHX8, PRUNE2, TSPYL5, SYNPO2, MAP3K20, EED, TP53I11, ZFTRAF1, ZFPM2, TMED4, VANGL1, ATOSB, ACOX3, C3orf70, COL11A2, RTN4RL1, DENR, DKK2, EXOC3, ACTR2, FERMT1, FBXO3, PEAR1, AIP, OAS3,
DYNC2I2, LRP10, DEPTOR, S1PR5, MIA, TMEM38A, MNAT1, PRR16, SH3BP4, SF3B4, SUGT1, ST6GALNAC5, INKA1, AIF1, LYZ, FUS, PAFAH1B1, JUP, ADCYAP1, SLC37A4, ESPL1, RGN, SLC12A2, SERPINB1, EPHA1,
KISS1, DNAJC12, PDE2A, MYOD1, BDH2, ACVR2B, NOP58, PIAS1, ARL4D, CD34, ANK2, RPL32, NDUFA5, DYNC1H1, TNNI2, NAB1, ST14, MCF2L, ART1, NLGN1, TBC1D12, CRYBB1, DACT3, TMEM156, ZNF467,
QRICH1, DNAJC4, PACSIN1, TOX2, DUSP18, CIP2A, INTS11, DND1, KBTBD4, LPAR2, GMIP, MARVELD3, COL26A1, LRCH1, ATPAF2, IFT172, STXBP4, CDK5R2, VPS72, USP44, GRAMD4, ADRB1, GLO1, CCL22, PPL,
ESRRA, MITF, P2RY2, NCOR1, PROC, HOXA10, VPS13D, OSR1, HLA-G, NAPEPLD, GTF2H4, ATP10D, COPS4, MAGOH, DNAJC15, DLL3, ZC3H13, PITPNB, TULP3, ATP6V0D1, AKAP8L, AHSA2P, RNF141, SLC38A10, ANGPTL6,
DDX50, GNB4, GTF2A1, EPPK1, NRG4, PLS1, CLASP2, MDN1, EYA1, HACD3, GABARAP, CAND1, API5, CHDH, MMP23B, LGI1, PKN2, ELK4, PNRC2, RPL39, PPTC7, NOL8, C4A, LYST, CEP68,
SPSB2, PIK3AP1, RASAL2, SLC12A8, ATP5PB, CDC50A, HIVEP3, TRIM38, HUS1, BRIP1, EAF2, RAB27B, PLAC8, SLC4A7, ANTXR1, SNCG, NUP153, RUNX1T1, CPD, STARD4, RALA, CASK, GNB2, DDAH2, GALM,
DYRK2, ZWILCH, PLEC, MYBL1, TARS1, PAK3, STIL, BBX, APOC1, NCAPH, NCOR2, PODXL, FGA, SLC10A1, LIPC, GABRB2, ORM2, SHCBP1, EEF2K, TMPRSS2, CADPS2, ACTN4, GPC3, KNTC1, CARHSP1,
COX6C, DLL1, NTSR1, PGM3, DBT, NCEH1, VAMP8, NDRG4, CLTC, IRF3, MYH11, RAB30, ADCY1, TPD52L2, PHF6, MCM8, H2AJ, LAD1, CHAC2, TIGAR, MYL12A, TFAM, NTNG1, PFKFB3, ITPA,
NDUFB4, MYL4, UVRAG, RAB24, NDUFA6, KCNMB4, SNAP23, GRIA1, RO60, RIPOR2, NANOS1, MAPRE3, MLLT10, ZDHHC14, DMTF1, FAM43A, BBS2, MRPL4, PHKA2, ARHGAP10, PHTF1, TMEM47, BCAM, MYH2, RASGRP2,
NAP1L5, SH3GL3, PNKP, NINJ2, GUK1, CLDN23, ORC4, YPEL3, ZNF394, UPK1B, LRRN4, NPTXR, THRA, NR6A1, DCP2, ZCCHC18, RBAK, DNTT, MTIF2, WDR41, NRK, GPATCH2L, PHOSPHO2, FEZF2, SLITRK5,
TMEM87B, POLR1E, ARHGEF25, FTSJ3, SNTG1, MRPL22, MYO1A, WRNIP1, LDLRAP1, HP1BP3, LILRB1, LRRC58, ZBTB45, ZDHHC6, RASL10A, CCDC12, ENOSF1, CEP135, FGFBP3, GPR83, UTF1, CNIH2, GUCY1B1, P2RX7, GNB1,
DEPP1, AOC1, LUM, SLC6A3, SLC22A2, TRPA1, ARC, CPEB2, AADAT, APOC2, ITSN1, EEF1D, PTPN3, TYRO3, RHBG, PPP1R3B, PLXNA2, NDUFA7, ATXN3, PSMA6, SLC41A2, CLK1, GRIA2, WIPI1, ELOVL5,
SELENBP1, BDKRB2, ENTREP2, UFSP2, GPN1, DVL3, GALNT14, EML6, ITFG2, COBLL1, DENND2B, PGLS, PDZRN3, ATRNL1, XK, CCNDBP1, NODAL, STK38L, CHFR, FNDC5, TAF1, CELSR3, SPIN4, PDE8A, SCIN,
EPHB3, NRXN2, TERF2, COQ7, NAPA, SNRNP25, EIF5B, CYP2U1, EPB41, ELMO1, MUC2, AIG1, TRIM14, MOV10, PLEK, RCOR3, CETN3, CDX2, SH3PXD2A, GINS3, SRP9, PTS, TBC1D1, PRPF38B, DYSF,
DDIAS, GPR37, BLCAP, GRIN2B, SLC4A2, PLEKHF1, SSR1, SSR3, PRKD1, TSLP, UBE2D2, JMJD6, EXOSC2, CMPK2, TIMM10B, RIGI, DHRS7, SLC15A2, PZP, SPINK1, LMAN1, ALDH4A1, RPS10, CCR6, PSPH,
PAM, UBE2I, CSK, LPCAT4, PCNX1, OSGEPL1, MTPAP, ANKRD6, MEGF8, PPP1R3D, CYP4A22, THSD4, BRF1, GLUD2, MEP1A, TRANK1, FOXD3, TRMT5, C1QTNF1, PRR3, BARX2, WIPF3, STARD7, RANGRF, PHF23,
CHCHD7, TRAPPC9, FLVCR2, MRPL39, CEP78, FUT9, ATL3, XYLT1, NUP62CL, STN1, SH3GL1, SPNS2, IMP4, ZBTB46, BCL9L, RAB11FIP4, CLIP2, COL23A1, SF3A2, TMEM9, BDKRB1, MTTP, NFYB, C1QBP, RPL5,
UBE2D3, DHODH, GNG11, MTHFD1L, PRKAB1, ITGAE, MPC2, TSPAN13, AMMECR1, INSM1, KDSR, P2RX5, HCLS1, APBB1, GAR1, WDR45, LHFPL2, OTUD7B, MGAT1, PIAS2, SLC25A24, CDKAL1, ECHDC2, SURF1, B3GNT5,
GNG12, GFPT2, RAP2A, TMEM100, DNER, AKAP10, RNF213, GOLGA2, BBS9, PAK6, MEOX1, ING3, PGP, TRMT1, TOX, GYG1, ANKRA2, BZW2, BCL11B, MCFD2, RAG1, SND1, EBP, BACE1, TALDO1,
TUBB2A, AVPR1A, SKIL, NRCAM, CDH17, LTA4H, CXCR3, DAPK3, KCNK1, GULP1, ATP5F1E, ATP5F1D, FLNC, EIF2S2, MANF, DPYSL3, NISCH, TJP2, PSIP1, HES6, PTPRO, PTPN11, SLC22A6, SLC6A8, PHACTR2,
SBSPON, MAP1A, WNT10A, UBA5, UBA2, CHCHD3, MXRA8, SNCB, PNPO, NIF3L1, CPA2, TMED3, AHCTF1, RGS12, GNA11, PDCL3, PLOD1, SLC30A10, FOXO4, CDCP1, GIT2, IL18R1, STX2, DTNB, MTAP,
CXCL6, GYPA, GYPC, CRLS1, PARP9, ATP6V0E2, SRSF7, TM6SF1, PEX3, AMHR2, MTMR4, RERE, UIMC1, C1QTNF4, DUSP9, POLG2, ACOT13, TMEM200A, GPC5, RHBDD3, FOXP4, SLC4A8, TCTA, ILDR2, RNF126,
ZCCHC12, ABTB1, MRPS27, B4GALT7, NHS, SMAGP, UTP25, PABPC1L, XPO4, MED6, TOR2A, ST8SIA5, CMSS1, MCMBP, CCDC138, MMP28, FBXW2, TMEM70, B3GALT5, TSEN15, RAP2C, MRPL53, ELMO3, DCBLD1, CD1D,
PLEKHG1, SZRD1, TMEM59L, TENT2, EIPR1, ARGLU1, MTMR2, STXBP2, ORC5, EXPH5, SH3D19, COXFA4L3, MRPS31, ATP23, SPIB, EVI2A, BBOX1, MAPK6, SLC13A2, RORC, ABHD2, PSMC1, SERTAD1, IQGAP2, ARID1A,
AVP, PKLR, TRIM15, ZNF580, ZDHHC19, MIR378A, ITGA9, SNX30, NTAQ1, FUT6, ZNF326, OPN4, RESF1, JCAD, COL11A1, HOMER1, TCOF1, TMC5, GLIPR2, SPART, RTN1, MIR22HG, GFM1, CTLA4, MRPL49,
PITPNA, ZHX2, TAF9, PCF11, CDH8, KCNJ16, MXD4, AGPAT4, RDH10, STRBP, LPGAT1, FBLIM1, HIPK1, CCDC85B, SLC30A3, SLC16A4, ERMP1, BACE2, TINAGL1, TRIAP1, MYO7A, NKX2-5, RAB11B, ISOC1, ZIC1,
PI4K2B, TLR5, TIMM13, CARMIL1, RPS9, LAT, MIR122, PRPSAP1, FZD1, LAMP3, COTL1, SGO1, PPBP, IMPA2, CYP21A2, FBP2, RPL31, PLAAT3, HSPA1L, AK4, TNFRSF9, OSGIN1, SLC22A3, UNC5B, LGMN,
TUBA1B, RPS27, ARHGAP21, ENG, MAP2K5, NUDT15, ETFA, E2F7, UQCRC2, MTHFD1, MSX1, SYK, HIVEP1, HNRNPDL, JADE2, FHOD3, ZBTB7B, MGA, ZFP42, CEP128, FERMT3, AGAP3, RNASEH2B, MRPL11, ALPG,
AAMDC, INSC, MRPL40, AJAP1, TAF6, NAP1L4, SSU72, EXOSC7, OMA1, TSN, EIF3H, TUBD1, HOXD13, SLIT1, HOXB4, SNAI3, EXOC5, CLEC16A, TMC6, PHPT1, CFAP263, SLC37A2, U2SURP, DDX23, SLC44A5,
ARHGEF19, DRAP1, MAP7D1, SMARCD1, HPDL, SLC16A14, CUTA, RBM18, RALGPS1, RAB11FIP2, MRPL34, SOCS4, ARFIP1, GTF2E2, MRPS30, WDR62, BNC1, FKBP9, BEND7, CPEB3, PSMB5, TESC, FLRT3, BCL2L13, SMARCC1,
ARL3, MYADM, DAPK2, H2AZ2, CMTM6, PRPF8, FZD6, FZD8, SP100, SLC51A, REEP3, TMEM45A, RNF145, STAG1, CPAP, ETV1, CPLX1, LARP6, CORO1C, TFB1M, XCL1, FASTKD4, GFOD1, PKMYT1, MADD,
HPCAL4, SNRPN, ACOT2, PEX2, PIK3C3, AMPH, MYH14, SPA17, H6PD, AGRN, GREM1, CAMK2N1, NLRP3, HBA1, HSPB6, STAT4, ABAT, RRAD, ALDOB, ART3, RPL12, UBE2J1, SAMD4A, MMAB, CHCHD6,
DAAM1, DIAPH3, TRERF1, KRT16, NAV3, NIPSNAP1, BANF1, POLH, PPP5C, CENPH, NOVA1, PFDN5, CA4, SLC39A7, CA8, SGPP1, COBL, AGTRAP, SNRPA, ECI2, FRK, TRIOBP, HR, NEBL, GTF2IRD1,
PHF11, CHRNA3, GPD1, CALU, KRT14, GZMB, HSD17B12, CCN3, OGA, EIF3B, PER3, FBLN5, SLCO4A1, AGAP2, ABCB7, POLR3D, ZFAND3, SINHCAF, FBXW5, SCGB3A2, JOSD1, REG4, POLR2G, CSTF2T, MPDU1,
KRR1, RNF170, CRCP, POGK, EXT2, ANKMY2, TMEM64, HDAC11, GAL3ST1, MORC4, FAM120B, FAM53B, SYTL4, LYPD6, PITX3, GPR153, PRELID2, ATOH8, KAT5, PCDH8, CCDC85A, NUDT6, TNFSF15, ADCK2, ELL,
PDE6D, BTAF1, ATP13A1, MAZ, CBLN1, MAPKAP1, ORC2, TEX9, ATP6V1G1, DYNLRB1, TMOD2, CXCR6, MTG2, TGM3, DLX3, TMEM131L, SLC24A5, MOSMO, ACTRT2, HOXC8, CNTN6, SCAMP3, POMGNT2, CACNG6, ECPAS,
PSTK, SHD, MFAP3, IQCE, C11orf52, CFAP97, VGLL1, MT1H, TLR6, NFKBIE, CRISPLD2, CCNC, ANK3, CHPT1, LASP1, IRAK2, ACSL6, KDM1A, ANAPC1, RGS8, PRTN3, DOCK9, GRIA4, RNF128, TRIM59,
HNRNPD, SLC32A1, PKD2, SMARCE1, CLK4, EXOSC4, ARMCX3, CD302, KIF14, NUMA1, CNDP2, ATP2A3, B3GNT2, GNAZ, COQ3, BMAL2, CIT, EIF4G3, TSC22D2, PLEKHB1, IFNAR2, DEDD, ROBO1, FA2H, RPS12,
ING1, CDS1, GLI3, SOAT2, RPS4X, TMEM106B, SATB2, GIPC1, CDO1, CHRM3, ALDH1A2, EXO1, ACSL4, THRSP, ACTN1, NRP2, TG, CSAD, SHMT2, SGMS1, HRK, FBN2, ETV5, MBL2, LIPA,
LIPG, GINS1, HEY1, GCM2, C6orf52, RMP64, CXCR2, SDHA, LNPK, VIRMA, GJD3, RAD9A, DENND2C, SKA2, HEMK2, SSBP4, CEP43, LRRC1, TSR1, MIR29C, AEBP2, ZDHHC23, ALMS1, RABAC1, MAB21L2,
ADAM2, PGS1, GSAP, PICK1, KCNJ13, CLCNKB, THEM4, PTPN9, OSTF1, PIF1, GEMIN2, KCNK12, SPIN1, LOXL4, ASMTL, DHX30, PPP1R7, CNOT6L, TASOR, MCOLN3, FAM89A, CYTL1, EFNA2, AQR, FREM1,
UTP15, G3BP2, ZDHHC7, CDC123, ANKRD29, TRIM35, MED21, TANC2, MRPL3, TRIP11, STX16, CLDN10, MRTFA, TMOD4, ABHD17A, SETD7, SPTB, LARS1, SLC17A1, ACSS1, IFI35, CNBP, AQP11, CD58, SEL1L,
BRD8, OGFRL1, ABHD1, RCC1, ABCD2, PDE10A, DNAJB5, WNT5B, SESN3, CDK16, TUSC3, RUVBL1, MNS1, LZTFL1, CNN2, ATG12, FOXA3, EHD3, MN1, SEMA6A, ADAMTS4, STAU2, RPS14, IRF2, SERTAD2,
TNFRSF14, CIDEB, GRHPR, SASH1, AIMP1, CYP11B2, SLC9A1, NT5DC2, MRAS, SCT, IL1RAP, CHAF1A, CS, UGT2B15, PLA2G7, APOC3, SLC17A6, TRAIP, FERMT2, CKAP2L, RCN2, TNFSF13, SACK1D, SCG2, CAMK1,
RBBP7, RAB11A, ZFHX3, CHRNA1, UBTF, SPRED1, MRAP, ZMIZ1, PCP4, ARHGAP22, UBFD1, KRT4, CYP46A1, SCLY, MFN2, DLG4, AHSA1, ST8SIA4, NPTX1, ROBO2, PGAP2, DUSP16, EHBP1, EIF2B4, PTPRR,
CLIP4, ASRGL1, SEC63, SLC23A2, PRDX5, ESD, RAMP2, MRC1, RETSAT, PGRMC1, FAM222B, CSH1, RADX, MAGEL2, LY9, ASTL, OMP, SOX30, PBX4, SRMS, MIRLET7D, FHOD1, TSPAN11, ZFP41, NKIRAS2,
SORCS1, AUP1, BAHCC1, HESX1, TLL2, CRTAC1, APOO, GARIN1B, RNF130, NT5M, ACTR8, CACNG1, BRINP1, PAX1, PLEKHJ1, ELAC1, NFKBIZ, CYP4A11, WNT6, LHPP, RPGRIP1, CHCHD2, COL9A2, SH3GLB2, SORCS2,
CNTLN, KRTCAP2, MIR214, GTF3C1, RHOT2, RESP18, RAD51D, KLHL9, PHC2, MRPL42, GNG3, ONECUT2, TAF5, VAPA, IRF2BPL, UBR1, TMSB15A, NTNG2, PAIP2, TET1, DEF6, OGFOD1, PROM2, RPP25, ATAD3A,
ZBTB24, GPAA1, RLN1, TNS4, TDRD3, SIRT7, MED16, SLC16A8, SS18, CPT1C, TSG101, TRIM33, RNH1, ZBTB2, SIX5, SRSF4, SNRPF, PEX7, SNX25, ING4, LZTS1, GSC, RBM43, WBP1L, CNNM2,
USP4, SIRPA, CDH13, H2AZ1, TRAF6, VKORC1, PPP1R10, GBE1, ALDH6A1, ETHE1, MACROD1, MEIS2, USP9X, FLRT2, GTF2H1, BMPER, NUP155, TMED9, DSCC1, AQP2, ROR1, ABHD3, FGF18, TIE1, RNF4,
COL15A1, SERPINF2, BACH2, VAMP1, TIAM1, NDST1, DNM2, GCAT, GRB7, FGFBP1, USP7, HAO1, RETN, NCAPG2, SPDL1, VHL, EGLN1, ANG, C9, LRRN1, HLA-A, CD247, EMD, PNO1, RWDD2B,
IGSF3, AICDA, MAPKAPK5, CLDND1, BCAS1, UBR5, SYMPK, MS4A6A, BSDC1, CABIN1, RAC3, PARP12, ATN1, SH3BGRL2, BCL7C, CCBE1, SIN3B, SMCHD1, EARS2, IRAG1, FIBP, ZMYM2, STX17, FAM13C, UOX,
KLHL12, ZNF652, PSMD11, RILPL2, LSM5, CTSF, FAM111A, P2RX2, PCDH19, CBX7, S100A16, CERS6, RAP1GAP, CNPY2, CYP2R1, TM9SF3, SEC22A, RUFY2, SYTL5, NLRP12, RRP15, CSNK1E, SLC28A2, RAB25, COX15,
GNAT1, ALDH16A1, NPY5R, TBX21, NPNT, GSE1, CCNT1, SART3, FURIN, DAD1, CNTN1, TMEM42, NTM, CTCF, KCNK5, KIF11, ACAD9, ELOVL1, SEC62, IHH, PTPN6, SLC25A25, MX2, SELENOW, SIK1,
EIF2AK2, CYB5B, BIRC7, SNAP91, PCDH20, VWA8, ZNF423, SHTN1, KCNJ14, FAN1, MIR27A, RUSF1, ALOX12P2, LRCH3, ANKRD24, H2AC1, FOXD2, MVB12A, PKD2L1, COL24A1, HPS4, SMPD4, CNRIP1, RRP8, RHBDL3,
SCARF2, ZNF219, DNAJC16, C8orf58, MKS1, ZNF93, TMEM222, MIF4GD, DHX32, RPS6KA6, WDR59, HAUS2, VRK3, OLFM3, STAU1, BMP8B, CACNG5, CELF5, BDP1, NELFCD, TAS1R1, TEX264, TSPAN9, GTF2IRD2, RGP1,
PLEKHA3, ALX1, AK1, GRM1, ITIH3, IFIT2, SYT1, RSRC2, BEX3, CAMK2G, JAK3, EBF1, MPZL1, SULT2B1, IER5L, ACSM3, COMTD1, LPP, ANK1, KDM5B, SYNGR1, RAPH1, PHEX, PRMT1, JAG2,
CARD10, MPST, TOLLIP, IFRD2, NNAT, SF3B1, DPP3, PYCARD
